# MP_ABSENT_MESENTERIC_LYMPH_NODES

Organism: Mus musculus
Source: MSigDB 2026.2.Mm, Mammalian Phenotype Ontology

absence of the lymph nodes located in the mesentery, of which there are 3 classes: ileocolic, juxtaintestinal mesenteric, and central superior group

Members (10):
- Ikzf1 (IKAROS family zinc finger 1)
- Il7 (interleukin 7)
- Lta (lymphotoxin A)
- Ltb (lymphotoxin B)
- Ltbr (lymphotoxin B receptor)
- Map3k14 (mitogen-activated protein kinase kinase kinase 14)
- Nfkb2 (nuclear factor of kappa light polypeptide gene enhancer in B cells 2, p49/p100)
- Tnf (tumor necrosis factor)
- Tnfsf11 (tumor necrosis factor (ligand) superfamily, member 11)
- Tox (thymocyte selection-associated high mobility group box)

Exact source: MP:0008465
